Disease: Deletion of long arm of chromosome 18
Species: Homo sapiens
Database: DisGeNET, all sources
UMLS: C0432443
Class: Disease or Syndrome

Score below 0.1, mostly text-mined (6):
- MBP (myelin basic protein)
- GH1 (growth hormone 1)
- SERPINB3 (serpin family B member 3)
- SERPINB4 (serpin family B member 4)
- ZNF516 (zinc finger protein 516)
- TSHZ1 (teashirt zinc finger homeobox 1)
